# BL5424 (ERCC3)

Organism: Homo sapiens
Source: Harmonizome dataset NURSA Protein Complexes
Set type: protein complex
Association: protein-protein complex associations by identification of protein in complex recovered using IP-MS
Measurement: protein complex by immuno-precipitation followed by mass spectrometry

Genes (214):
ACTC1, ACTG1, ACTL6A, AGT, AHNAK, ANLN, API5, ARRB1, BAG6, C4B, CAVIN1, CCAR2, CCNH, CCP110, CCT2, CCT3, CDK7, CDY1, CEP170, CEP170B, CEP97, CHD8, CHERP, CKAP5, CLASP1,
CNOT1, CNOT11, CNOT12, CNOT7, CNOT9, COIL, CPSF6, CTNND1, DCD, DDB1, DDIT4, DDX17, DDX39A, DDX3Y, DDX46, DDX5, DDX52, DIAPH3, DIDO1, DSG1, DSP, ECHDC1, EEF1A1, EEF1A2, EIF4A1,
EIF4A2, EIF4A3, EIF4G1, EML4, ENO1, ERCC2, ERCC3, ERCC5, EWSR1, FASN, FBXO28, FIP1L1, FLNA, GAPDH, GATAD2A, GCN1, GIT1, GNL3L, GSE1, GTF2H1, GTF2H2, GTF2H2B, GTF2H2C_2, GTF2H3, GTF2H4,
GTF2H5, GTF2I, GTF3C1, GTF3C3, HCFC1, HDAC1, HDLBP, HECTD3, HIRA, HLTF, HNRNPH2, HNRNPK, HNRNPM, HNRNPU, HSD17B10, HSP90AA1, HSP90AB1, HSP90B1, HSPA1B, HSPA1L, HSPA2, HSPA5, HSPA6, HSPA8, HSPA9,
HSPB1, HSPD1, IFT74, IPO5, IQGAP1, KDM1A, KIF22, KIF23, KIF2C, KIFC1, KPNA1, KPNB1, LDHA, LMNA, LMO7, MAD1L1, MAGED2, MATR3, MIOS, MNAT1, MRE11, MTA2, MYH11, MYH9, MYO1E,
NACC1, NAP1L1, NBN, NDRG1, NEDD1, NIBAN2, NOC4L, NOLC1, NOP56, NPHP4, NUCLEOLIN, NUMA1, NUP153, NUP85, PARP1, PCBP1, PCBP2, PCBP3, PDS5A, PGK1, PHGDH, PIAS4, PIK3C3, PIK3R4, POLR1E,
PPP1CB, PRDX1, PRKDC, PUM1, RACGAP1, RAD50, RAN, RANGAP1, RAVER1, RBBP4, RBBP7, RBM17, RBM39, RCN1, RCOR1, RFC2, RFC3, RGPD8, RIF1, RPA1, RPGRIP1L, RPLP0, RPS27A, RRN3, RUVBL1,
RUVBL2, SART3, SCYL2, SEC13, SEH1L, SEPTIN9, SF3B3, SFPQ, SIK1, SMARCAD1, SMC1A, SMC3, TAF15, TARDBP, TBC1D15, TCOF1, TFAP2A, TKT, TOP2A, TRIM28, TRIP13, TUBA1C, TUBA3E, TUBB, TUBB2A,
TUBB4B, TUBB6, U2AF1, UBA1, UBA52, UBR5, VIM, WDR24, WDR59, WIZ, XPO1, XRCC5, XRCC6, YWHAE
